# Arteriovenous Fistula

Organism: Rattus norvegicus
Source: Rat Genome Database disease ontology annotations
Evidence codes: IEP expression pattern; IMP mutant phenotype; ISO sequence orthology

An abnormal direct communication between an artery and a vein without passing through the CAPILLARIES. An A-V fistula usually leads to the formation of a dilated sac-like connection, arteriovenous aneurysm. The locations and size of the shunts determine the degree of effects on the cardiovascular functions such as BLOOD PRESSURE and HEART RATE.

Genes annotated directly (14):
- Ace (angiotensin I converting enzyme): IEP PMID:22768235 | treatment, IMP PMID:8386093
- Ackr1 (atypical chemokine receptor 1 (Duffy blood group)): IEP PMID:24429330
- Angpt2 (angiopoietin 2): IEP PMID:18692629
- Arrb1 (arrestin, beta 1): IEP PMID:22015551
- Arrb2 (arrestin, beta 2): IEP PMID:22015551
- Col1a1 (collagen type I alpha 1 chain): IEP PMID:16428894
- Des (desmin): IEP PMID:10591032
- Fgf2 (fibroblast growth factor 2): ISO PMID:10541235
- Mmp2 (matrix metallopeptidase 2): IEP PMID:17398390 | treatment, ISO PMID:23924957
- Mmp9 (matrix metallopeptidase 9): IEP PMID:17398390 | treatment, ISO PMID:23924957
- Nos3 (nitric oxide synthase 3): IEP PMID:17344190
- Rbp4 (retinol binding protein 4): exacerbates, ISO PMID:33556944
- Timp4 (TIMP metallopeptidase inhibitor 4): IEP PMID:17398390
- Vegfa (vascular endothelial growth factor A): IEP PMID:24626343; ISO PMID:10541235

Further genes annotated to more specific terms (1):
Krit1

Identifier: DOID:9005605
Synonyms: Arteriovenous Aneurysm; Arteriovenous Fistulas
Parent terms: is a arteriovenous malformation; is a Vascular Fistula
Child terms with annotated genes: Angiokeratoma Corporis Diffusum with Arteriovenous Fistulas (1)
